Disease: Hypersensitivity
Species: Homo sapiens
Database: DisGeNET, all sources
UMLS: C0020517
Class: Pathologic Function

Score 0.3 or more (64):
CCL2 HLA-B IL4 IL17A ABCF1 ALB CASP1 CD40LG CCR1 CCR6 CSF2RA CYP1A1 DSG1 CXCR3 CXCL1 HLA-DQA1 HLA-DQB1 HLA-DRB1 HLA-DRB4 HLA-DRB5 HP IFNG IL1B IL1R1 IL2RB
IL5RA IL6 IL6ST CXCR2 IL13 IL16 IL18 ITGB2 KNG1 CXCL9 MTHFR MYLK PF4 PPBP MAP2K6 CCL3 CCL4 CCL7 CCL8 CCL11 CCL17 CCL19 CCL20 CCL24 CXCL5
CX3CL1 SELP SPP1 TAC1 TGFB1 TNF TNFRSF1A TNFRSF1B IL1R2 CCR9 CD274 CLEC4A COMMD1 CCR2

Score 0.1 to 0.3 (10):
AKR1B1, ADA, BBS1, CHD1, CSTA, MTOR, TGM5, FOXP3, ARID1B, CCDC28B

Score below 0.1, mostly text-mined (16):
- TRPA1 (transient receptor potential cation channel subfamily A member 1)
- CD14 (CD14 molecule)
- CRHR1 (corticotropin releasing hormone receptor 1)
- F2RL1 (F2R like trypsin receptor 1)
- GZMB (granzyme B)
- HTR2B (5-hydroxytryptamine receptor 2B)
- JAK2 (Janus kinase 2)
- LMAN1 (lectin, mannose binding 1)
- NOS1 (nitric oxide synthase 1)
- SFTPD (surfactant protein D)
- SLC6A3 (solute carrier family 6 member 3)
- TLR2 (toll like receptor 2)
- TLR4 (toll like receptor 4)
- TRPV1 (transient receptor potential cation channel subfamily V member 1)
- HAVCR2 (hepatitis A virus cellular receptor 2)
- IL31 (interleukin 31)
